microRNA set: High confidence set
Species: Rattus norvegicus
Database: miEAA, miRBase High confidence mature

microRNAs (561):
rno-let-7a-1-3p, rno-let-7a-2-3p, rno-let-7a-5p, rno-let-7b-3p, rno-let-7b-5p, rno-let-7c-1-3p, rno-let-7c-2-3p, rno-let-7c-5p, rno-let-7d-3p, rno-let-7d-5p, rno-let-7e-3p, rno-let-7e-5p, rno-let-7f-1-3p, rno-let-7f-2-3p, rno-let-7f-5p, rno-let-7g-3p, rno-let-7g-5p, rno-let-7i-3p, rno-let-7i-5p, rno-miR-100-3p, rno-miR-100-5p, rno-miR-101a-3p, rno-miR-101a-5p, rno-miR-101b-3p, rno-miR-101b-5p,
rno-miR-103-1-5p, rno-miR-103-2-5p, rno-miR-103-3p, rno-miR-106b-3p, rno-miR-106b-5p, rno-miR-107-3p, rno-miR-107-5p, rno-miR-10a-3p, rno-miR-10a-5p, rno-miR-1188-3p, rno-miR-1188-5p, rno-miR-1193-3p, rno-miR-1193-5p, rno-miR-122-3p, rno-miR-122-5p, rno-miR-1224, rno-miR-124-3p, rno-miR-124-5p, rno-miR-1247-3p, rno-miR-1247-5p, rno-miR-125a-3p, rno-miR-125a-5p, rno-miR-125b-1-3p, rno-miR-125b-2-3p, rno-miR-125b-5p,
rno-miR-126a-3p, rno-miR-126a-5p, rno-miR-127-3p, rno-miR-127-5p, rno-miR-128-1-5p, rno-miR-128-2-5p, rno-miR-128-3p, rno-miR-129-1-3p, rno-miR-129-2-3p, rno-miR-129-5p, rno-miR-1306-3p, rno-miR-1306-5p, rno-miR-130a-3p, rno-miR-130a-5p, rno-miR-130b-3p, rno-miR-130b-5p, rno-miR-132-3p, rno-miR-132-5p, rno-miR-133a-3p, rno-miR-133a-5p, rno-miR-133b-3p, rno-miR-133b-5p, rno-miR-134-3p, rno-miR-134-5p, rno-miR-135a-3p,
rno-miR-135a-5p, rno-miR-136-3p, rno-miR-136-5p, rno-miR-137-3p, rno-miR-137-5p, rno-miR-138-1-3p, rno-miR-138-2-3p, rno-miR-138-5p, rno-miR-139-3p, rno-miR-139-5p, rno-miR-140-3p, rno-miR-140-5p, rno-miR-141-3p, rno-miR-141-5p, rno-miR-143-3p, rno-miR-143-5p, rno-miR-144-3p, rno-miR-144-5p, rno-miR-145-3p, rno-miR-145-5p, rno-miR-146a-3p, rno-miR-146a-5p, rno-miR-146b-3p, rno-miR-146b-5p, rno-miR-148a-3p,
rno-miR-148a-5p, rno-miR-148b-3p, rno-miR-148b-5p, rno-miR-149-3p, rno-miR-149-5p, rno-miR-150-3p, rno-miR-150-5p, rno-miR-151-3p, rno-miR-151-5p, rno-miR-152-3p, rno-miR-152-5p, rno-miR-153-3p, rno-miR-153-5p, rno-miR-154-3p, rno-miR-154-5p, rno-miR-155-3p, rno-miR-155-5p, rno-miR-15a-3p, rno-miR-15a-5p, rno-miR-15b-3p, rno-miR-15b-5p, rno-miR-16-3p, rno-miR-16-5p, rno-miR-17-1-3p, rno-miR-17-2-3p,
rno-miR-17-5p, rno-miR-181a-1-3p, rno-miR-181a-2-3p, rno-miR-181a-5p, rno-miR-181b-1-3p, rno-miR-181b-2-3p, rno-miR-181b-5p, rno-miR-181c-3p, rno-miR-181c-5p, rno-miR-181d-3p, rno-miR-181d-5p, rno-miR-183-3p, rno-miR-183-5p, rno-miR-1843a-3p, rno-miR-1843a-5p, rno-miR-1843b-3p, rno-miR-1843b-5p, rno-miR-185-3p, rno-miR-185-5p, rno-miR-186-3p, rno-miR-186-5p, rno-miR-187-3p, rno-miR-187-5p, rno-miR-188-3p, rno-miR-188-5p,
rno-miR-18a-3p, rno-miR-18a-5p, rno-miR-190a-3p, rno-miR-190a-5p, rno-miR-191a-3p, rno-miR-191a-5p, rno-miR-192-3p, rno-miR-192-5p, rno-miR-193a-3p, rno-miR-193a-5p, rno-miR-193b-3p, rno-miR-193b-5p, rno-miR-194-3p, rno-miR-194-5p, rno-miR-195-3p, rno-miR-195-5p, rno-miR-196a-3p, rno-miR-196a-5p, rno-miR-196b-3p, rno-miR-196b-5p, rno-miR-196c-3p, rno-miR-196c-5p, rno-miR-199a-3p, rno-miR-199a-5p, rno-miR-19a-3p,
rno-miR-19a-5p, rno-miR-19b-1-5p, rno-miR-19b-3p, rno-miR-1b, rno-miR-200a-3p, rno-miR-200a-5p, rno-miR-200b-3p, rno-miR-200b-5p, rno-miR-200c-3p, rno-miR-200c-5p, rno-miR-201-3p, rno-miR-201-5p, rno-miR-202-3p, rno-miR-202-5p, rno-miR-203a-3p, rno-miR-203a-5p, rno-miR-203b-3p, rno-miR-203b-5p, rno-miR-204-3p, rno-miR-204-5p, rno-miR-205, rno-miR-206-3p, rno-miR-206-5p, rno-miR-208a-3p, rno-miR-208a-5p,
rno-miR-208b-3p, rno-miR-208b-5p, rno-miR-20a-3p, rno-miR-20a-5p, rno-miR-20b-3p, rno-miR-20b-5p, rno-miR-21-3p, rno-miR-21-5p, rno-miR-210-3p, rno-miR-210-5p, rno-miR-212-3p, rno-miR-212-5p, rno-miR-214-3p, rno-miR-214-5p, rno-miR-215, rno-miR-216a-3p, rno-miR-216a-5p, rno-miR-217-3p, rno-miR-217-5p, rno-miR-218a-1-3p, rno-miR-218a-2-3p, rno-miR-218a-5p, rno-miR-219a-1-3p, rno-miR-219a-2-3p, rno-miR-219a-5p,
rno-miR-219b, rno-miR-22-3p, rno-miR-22-5p, rno-miR-221-3p, rno-miR-221-5p, rno-miR-222-3p, rno-miR-222-5p, rno-miR-223-3p, rno-miR-223-5p, rno-miR-224-3p, rno-miR-224-5p, rno-miR-23a-3p, rno-miR-23a-5p, rno-miR-23b-3p, rno-miR-23b-5p, rno-miR-24-1-5p, rno-miR-24-2-5p, rno-miR-24-3p, rno-miR-25-3p, rno-miR-25-5p, rno-miR-26a-3p, rno-miR-26a-5p, rno-miR-26b-3p, rno-miR-26b-5p, rno-miR-27a-3p,
rno-miR-27a-5p, rno-miR-27b-3p, rno-miR-27b-5p, rno-miR-28-3p, rno-miR-28-5p, rno-miR-291a-3p, rno-miR-291a-5p, rno-miR-292-3p, rno-miR-292-5p, rno-miR-296-3p, rno-miR-296-5p, rno-miR-298-3p, rno-miR-298-5p, rno-miR-299a-3p, rno-miR-299a-5p, rno-miR-29a-3p, rno-miR-29a-5p, rno-miR-29b-1-5p, rno-miR-29b-3p, rno-miR-29b-5p, rno-miR-29c-3p, rno-miR-29c-5p, rno-miR-301a-3p, rno-miR-301a-5p, rno-miR-3064-3p,
rno-miR-3064-5p, rno-miR-3065-3p, rno-miR-3065-5p, rno-miR-3068-3p, rno-miR-3068-5p, rno-miR-3072, rno-miR-3084a-1-5p, rno-miR-3084a-3p, rno-miR-3084a-5p, rno-miR-3085, rno-miR-30a-3p, rno-miR-30a-5p, rno-miR-30b-3p, rno-miR-30b-5p, rno-miR-30c-1-3p, rno-miR-30c-2-3p, rno-miR-30c-5p, rno-miR-30d-3p, rno-miR-30d-5p, rno-miR-30e-3p, rno-miR-30e-5p, rno-miR-3102, rno-miR-31a-3p, rno-miR-31a-5p, rno-miR-32-3p,
rno-miR-32-5p, rno-miR-322-3p, rno-miR-322-5p, rno-miR-323-3p, rno-miR-323-5p, rno-miR-324-3p, rno-miR-324-5p, rno-miR-325-3p, rno-miR-325-5p, rno-miR-328a-3p, rno-miR-328a-5p, rno-miR-329-3p, rno-miR-329-5p, rno-miR-33-3p, rno-miR-33-5p, rno-miR-330-3p, rno-miR-330-5p, rno-miR-335, rno-miR-337-3p, rno-miR-337-5p, rno-miR-338-3p, rno-miR-338-5p, rno-miR-339-3p, rno-miR-339-5p, rno-miR-340-3p,
rno-miR-340-5p, rno-miR-342-3p, rno-miR-342-5p, rno-miR-344a-3p, rno-miR-344a-5p, rno-miR-344b-1-3p, rno-miR-344b-3p, rno-miR-344b-5p, rno-miR-344g, rno-miR-345-3p, rno-miR-345-5p, rno-miR-34a-3p, rno-miR-34a-5p, rno-miR-34b-3p, rno-miR-34b-5p, rno-miR-34c-3p, rno-miR-34c-5p, rno-miR-350, rno-miR-351-3p, rno-miR-351-5p, rno-miR-3546, rno-miR-3558-3p, rno-miR-3558-5p, rno-miR-3559-3p, rno-miR-3559-5p,
rno-miR-3572, rno-miR-3580-3p, rno-miR-3580-5p, rno-miR-3585-3p, rno-miR-3585-5p, rno-miR-361-3p, rno-miR-361-5p, rno-miR-362-3p, rno-miR-362-5p, rno-miR-365-3p, rno-miR-365-5p, rno-miR-369-3p, rno-miR-369-5p, rno-miR-370-3p, rno-miR-370-5p, rno-miR-374-3p, rno-miR-374-5p, rno-miR-375-3p, rno-miR-375-5p, rno-miR-376a-3p, rno-miR-376a-5p, rno-miR-376b-3p, rno-miR-376b-5p, rno-miR-376c-3p, rno-miR-376c-5p,
rno-miR-377-3p, rno-miR-377-5p, rno-miR-378a-3p, rno-miR-378a-5p, rno-miR-379-3p, rno-miR-379-5p, rno-miR-380-3p, rno-miR-380-5p, rno-miR-381-3p, rno-miR-381-5p, rno-miR-382-3p, rno-miR-382-5p, rno-miR-383-3p, rno-miR-383-5p, rno-miR-384-3p, rno-miR-384-5p, rno-miR-409a-3p, rno-miR-409a-5p, rno-miR-410-3p, rno-miR-410-5p, rno-miR-411-3p, rno-miR-411-5p, rno-miR-412-3p, rno-miR-412-5p, rno-miR-421-3p,
rno-miR-421-5p, rno-miR-423-3p, rno-miR-423-5p, rno-miR-425-3p, rno-miR-425-5p, rno-miR-433-3p, rno-miR-433-5p, rno-miR-434-3p, rno-miR-434-5p, rno-miR-448-3p, rno-miR-448-5p, rno-miR-449a-3p, rno-miR-449a-5p, rno-miR-450a-3p, rno-miR-450a-5p, rno-miR-450b-3p, rno-miR-450b-5p, rno-miR-451-3p, rno-miR-451-5p, rno-miR-452-3p, rno-miR-452-5p, rno-miR-455-3p, rno-miR-455-5p, rno-miR-463-3p, rno-miR-463-5p,
rno-miR-465-3p, rno-miR-465-5p, rno-miR-466c-3p, rno-miR-466c-5p, rno-miR-471-3p, rno-miR-471-5p, rno-miR-483-3p, rno-miR-483-5p, rno-miR-485-3p, rno-miR-485-5p, rno-miR-486, rno-miR-487b-3p, rno-miR-487b-5p, rno-miR-488-3p, rno-miR-488-5p, rno-miR-489-3p, rno-miR-489-5p, rno-miR-490-3p, rno-miR-490-5p, rno-miR-493-3p, rno-miR-493-5p, rno-miR-494-3p, rno-miR-494-5p, rno-miR-496-3p, rno-miR-496-5p,
rno-miR-499-3p, rno-miR-499-5p, rno-miR-500-3p, rno-miR-500-5p, rno-miR-501-3p, rno-miR-501-5p, rno-miR-503-3p, rno-miR-503-5p, rno-miR-504, rno-miR-509-3p, rno-miR-509-5p, rno-miR-511-3p, rno-miR-511-5p, rno-miR-532-3p, rno-miR-532-5p, rno-miR-539-3p, rno-miR-539-5p, rno-miR-540-3p, rno-miR-540-5p, rno-miR-541-3p, rno-miR-541-5p, rno-miR-542-3p, rno-miR-542-5p, rno-miR-543-3p, rno-miR-543-5p,
rno-miR-544-3p, rno-miR-544-5p, rno-miR-547-3p, rno-miR-547-5p, rno-miR-551b-3p, rno-miR-551b-5p, rno-miR-582-3p, rno-miR-582-5p, rno-miR-598-3p, rno-miR-598-5p, rno-miR-615, rno-miR-6324, rno-miR-6325, rno-miR-6328, rno-miR-6329, rno-miR-6331, rno-miR-652-3p, rno-miR-652-5p, rno-miR-653-3p, rno-miR-653-5p, rno-miR-666-3p, rno-miR-666-5p, rno-miR-667-3p, rno-miR-667-5p, rno-miR-671,
rno-miR-672-3p, rno-miR-672-5p, rno-miR-673-3p, rno-miR-673-5p, rno-miR-674-3p, rno-miR-674-5p, rno-miR-675-3p, rno-miR-675-5p, rno-miR-676, rno-miR-702-3p, rno-miR-702-5p, rno-miR-708-3p, rno-miR-708-5p, rno-miR-742-3p, rno-miR-742-5p, rno-miR-743a-3p, rno-miR-743a-5p, rno-miR-743b-3p, rno-miR-743b-5p, rno-miR-760-3p, rno-miR-760-5p, rno-miR-764-3p, rno-miR-764-5p, rno-miR-770-3p, rno-miR-770-5p,
rno-miR-7a-1-3p, rno-miR-7a-2-3p, rno-miR-7a-5p, rno-miR-802-3p, rno-miR-802-5p, rno-miR-871-3p, rno-miR-871-5p, rno-miR-872-3p, rno-miR-872-5p, rno-miR-873-3p, rno-miR-873-5p, rno-miR-874-3p, rno-miR-874-5p, rno-miR-878, rno-miR-879-3p, rno-miR-879-5p, rno-miR-881-3p, rno-miR-881-5p, rno-miR-883-3p, rno-miR-883-5p, rno-miR-92a-1-5p, rno-miR-92a-3p, rno-miR-92b-3p, rno-miR-92b-5p, rno-miR-93-3p,
rno-miR-93-5p, rno-miR-96-3p, rno-miR-96-5p, rno-miR-98-3p, rno-miR-98-5p, rno-miR-99a-3p, rno-miR-99a-5p, rno-miR-99b-3p, rno-miR-99b-5p, rno-miR-9a-3p, rno-miR-9a-5p
